Set: Norovirus Hu/GII.12/HS206/2010/USA full_polyprotein 1..1701
Species: Homo sapiens
Database: Enrichr library Virus-Host PPI P-HIPSTer 2020
Set type: human proteins that interact, or are predicted to interact, with a virus or viral protein
Resource: http://phipster.org/

Genes (48):
ABL1, ATM, BAG3, BRCA1, CALR, CBX5, CD8A, CDK2, CSNK2A1, CTNNB1, CUL1, CUL3, EGFR, ELAVL1, EP300, ESR1, EZR, F2, FN1, GRB2, GSK3B, HSP90AA1, HSP90AB1, LILRB1, MSN,
NPM1, PFAS, SFN, SQSTM1, SRC, STAT1, STAT3, TAP2, TARS1, TERF1, TERF2, TK1, TP53, TRAF2, TRIB3, VCAM1, VCP, YWHAB, YWHAE, YWHAG, YWHAH, YWHAQ, YWHAZ
